GOBP_RESPONSE_TO_STEM_CELL_FACTOR
Mus musculus, MSigDB 2026.2.Mm, GO biological process

response to stem cell factor

Exact source: GO:0036215

Members (5):
- Fer (FER tyrosine kinase)
- Kit (Kit proto-oncogene receptor tyrosine kinase)
- Mcemp1 (mast cell expressed membrane protein 1)
- Rabgef1 (RAB guanine nucleotide exchange factor (GEF) 1)
- Sh2b3 (SH2B adaptor protein 3)
